Organism: Mus musculus
Source: MSigDB 2026.2.Mm, Mammalian Phenotype Ontology

Members (6):
Dao, Acads, Ndufs4, Slc38a4, Gldc, Mmut

Gene set: MP_ABNORMAL_CIRCULATING_GLYCINE_LEVEL
aberrant concentration in the blood of glycine, the simplest (and the only achiral) proteinogenic amino acid that has a single hydrogen atom as its side chain
Exact source: MP:0030654
